Set: Defective CYP17A1 causes Adrenal hyperplasia 5 (AH5)
Species: Homo sapiens
Database: Harmonizome dataset Reactome Pathways
Set type: pathway
Association: protein-pathway associations from curated pathways
Measurement: association by literature curation

Genes (78):
- ACSS1 (acyl-CoA synthetase short chain family member 1)
- ACSS2 (acyl-CoA synthetase short chain family member 2)
- ADH1A (alcohol dehydrogenase 1A (class I), alpha polypeptide)
- ADH1B (alcohol dehydrogenase 1B (class I), beta polypeptide)
- ADH1C (alcohol dehydrogenase 1C (class I), gamma polypeptide)
- ADH4 (alcohol dehydrogenase 4 (class II), pi polypeptide)
- ADH6 (alcohol dehydrogenase 6 (class V))
- ADH7 (alcohol dehydrogenase 7 (class IV), mu or sigma polypeptide)
- ALDH1A1 (aldehyde dehydrogenase 1 family member A1)
- ALDH2 (aldehyde dehydrogenase 2 family member)
- CYP11A1 (cytochrome P450 family 11 subfamily A member 1)
- CYP11B1 (cytochrome P450 family 11 subfamily B member 1)
- CYP11B2 (cytochrome P450 family 11 subfamily B member 2)
- CYP17A1 (cytochrome P450 family 17 subfamily A member 1)
- CYP19A1 (cytochrome P450 family 19 subfamily A member 1)
- CYP1A1 (cytochrome P450 family 1 subfamily A member 1)
- CYP1A2 (cytochrome P450 family 1 subfamily A member 2)
- CYP1B1 (cytochrome P450 family 1 subfamily B member 1)
- CYP21A2 (cytochrome P450 family 21 subfamily A member 2)
- CYP24A1 (cytochrome P450 family 24 subfamily A member 1)
- CYP26A1 (cytochrome P450 family 26 subfamily A member 1)
- CYP26B1 (cytochrome P450 family 26 subfamily B member 1)
- CYP26C1 (cytochrome P450 family 26 subfamily C member 1)
- CYP27A1 (cytochrome P450 family 27 subfamily A member 1)
- CYP27B1 (cytochrome P450 family 27 subfamily B member 1)
- CYP2A13 (cytochrome P450 family 2 subfamily A member 13)
- CYP2A6 (cytochrome P450 family 2 subfamily A member 6)
- CYP2A7 (cytochrome P450 family 2 subfamily A member 7)
- CYP2B6 (cytochrome P450 family 2 subfamily B member 6)
- CYP2C18 (cytochrome P450 family 2 subfamily C member 18)
- CYP2C19 (cytochrome P450 family 2 subfamily C member 19)
- CYP2C8 (cytochrome P450 family 2 subfamily C member 8)
- CYP2C9 (cytochrome P450 family 2 subfamily C member 9)
- CYP2D6 (cytochrome P450 family 2 subfamily D member 6 (gene/pseudogene))
- CYP2E1 (cytochrome P450 family 2 subfamily E member 1)
- CYP2F1 (cytochrome P450 family 2 subfamily F member 1)
- CYP2J2 (cytochrome P450 family 2 subfamily J member 2)
- CYP2R1 (cytochrome P450 family 2 subfamily R member 1)
- CYP2S1 (cytochrome P450 family 2 subfamily S member 1)
- CYP2U1 (cytochrome P450 family 2 subfamily U member 1)
- CYP2W1 (cytochrome P450 family 2 subfamily W member 1)
- CYP39A1 (cytochrome P450 family 39 subfamily A member 1)
- CYP3A4 (cytochrome P450 family 3 subfamily A member 4)
- CYP3A43 (cytochrome P450 family 3 subfamily A member 43)
- CYP3A5 (cytochrome P450 family 3 subfamily A member 5)
- CYP3A7 (cytochrome P450 family 3 subfamily A member 7)
- CYP46A1 (cytochrome P450 family 46 subfamily A member 1)
- CYP4A11 (cytochrome P450 family 4 subfamily A member 11)
- CYP4A22 (cytochrome P450 family 4 subfamily A member 22)
- CYP4B1 (cytochrome P450 family 4 subfamily B member 1)
- CYP4F11 (cytochrome P450 family 4 subfamily F member 11)
- CYP4F12 (cytochrome P450 family 4 subfamily F member 12)
- CYP4F2 (cytochrome P450 family 4 subfamily F member 2)
- CYP4F22 (cytochrome P450 family 4 subfamily F member 22)
- CYP4F3 (cytochrome P450 family 4 subfamily F member 3)
- CYP4F8 (cytochrome P450 family 4 subfamily F member 8)
- CYP51A1 (cytochrome P450 family 51 subfamily A member 1)
- CYP7A1 (cytochrome P450 family 7 subfamily A member 1)
- CYP7B1 (cytochrome P450 family 7 subfamily B member 1)
- CYP8B1 (cytochrome P450 family 8 subfamily B member 1)
- FDX1 (ferredoxin 1)
- FDX2 (ferredoxin 2)
- FDXR (ferredoxin reductase)
- FMO1 (flavin containing dimethylaniline monoxygenase 1)
- FMO2 (flavin containing dimethylaniline monoxygenase 2)
- FMO3 (flavin containing dimethylaniline monoxygenase 3)
- MAOA (monoamine oxidase A)
- MAOB (monoamine oxidase B)
- NCOA1 (nuclear receptor coactivator 1)
- NCOA2 (nuclear receptor coactivator 2)
- NR1H4 (nuclear receptor subfamily 1 group H member 4)
- PAOX (polyamine oxidase)
- POMC (proopiomelanocortin)
- PTGIS (prostaglandin I2 synthase)
- PTGS1 (prostaglandin-endoperoxide synthase 1)
- RXRA (retinoid X receptor alpha)
- SMOX (spermine oxidase)
- TBXAS1 (thromboxane A synthase 1)
